TG(18:3(9Z,12Z,15Z)/22:6(4Z,7Z,10Z,13Z,16Z,19Z)/22:6(4Z,7Z,10Z,13Z,16Z,19Z))
Homo sapiens, Harmonizome dataset HMDB Metabolites of Enzymes

Link: http://www.hmdb.ca/metabolites/HMDB55349
Set type: metabolite
Association: protein-metabolite associations by manual literature curation
Measurement: association by literature curation

Genes (34):
SLC27A1, CPT2, APOA4, CETP, DGAT2, CES1, LIPF, CPT1B, CPT1A, LPL, MOGAT1, P4HB, PLB1, APOA5, PNLIP, MOGAT2, MGLL, PNLIPRP1, PNPLA4, LIPC, APOC3, APOB, APOA1, LIPG, DGAT1,
CEL, PNLIPRP2, MOGAT3, PNPLA3, LIPA, APOE, MTTP, CD36, LIPE
